Organism: Homo sapiens
Source: Enrichr library Orphanet Augmented 2021
Set type: genes associated with a disease
Resource: http://www.orphadata.org/

Genes (101):
PAH, FGA, TM4SF5, DDC, SGK2, NAT8, UGT2B7, FGG, HAO1, TTR, ADGRG7, MBL2, FGB, HNF4A, F13B, MOGAT2, HNF1A, KNG1, UGT1A9, GC, GUCA2B, NR0B2, AADAC, MTTP, PCK1,
ABCG5, CLDN2, CPN1, ADH6, TRIM15, GJB1, APOC3, TM4SF4, FGL1, SLC17A4, SERPINA4, C3orf85, UGT2B4, UGT2B10, CRP, HABP2, F2, CLRN3, SLC39A5, C8B, SERPINA11, NR1I2, UGT1A3, SLC28A1, APCS,
C8A, SMLR1, ALB, TMEM82, APOB, AMBP, CYP2C19, MTND4P20, F11, CFHR5, SLC17A3, ABCG8, HAO2, A1CF, HMGCS2, UGT1A4, AFM, APOH, UGT2B27P, ENPP7, HGD, F9, ALDOB, SERPINC1, SLC22A7,
FABP1, CFHR2, AHSG, SLC17A2, GSTA2, CYP4F2, APOA1, GSTA1, SERPINA6, CREB3L3, SERPINA7, APOA4, GBA3, NR1H4, SLC2A2, OIT3, CYP3A4, UGT2A3, APOA5, PRODH2, AGXT2, NAT2, PRAP1, PLA2G12B, SLC17A1,
OTC

Gene list: Progressive familial intrahepatic cholestasis type 5 ORPHA:480476
